Organism: Homo sapiens
Source: Harmonizome dataset GeneSigDB Published Gene Signatures
Set type: PubMedID
Association: gene-PubMedID associations by PubMedID of publication reporting gene signature
Measurement: association by data aggregation

Genes (13):
- IFIT2 (interferon induced protein with tetratricopeptide repeats 2)
- IFI44 (interferon induced protein 44)
- EBI3 (Epstein-Barr virus induced 3)
- IFI16 (interferon gamma inducible protein 16)
- ACOD1 (aconitate decarboxylase 1)
- IRF7 (interferon regulatory factor 7)
- CXCL9 (C-X-C motif chemokine ligand 9)
- CXCL10 (C-X-C motif chemokine ligand 10)
- IFIT3 (interferon induced protein with tetratricopeptide repeats 3)
- IRF5 (interferon regulatory factor 5)
- IRF1 (interferon regulatory factor 1)
- MX1 (MX dynamin like GTPase 1)
- CXCL11 (C-X-C motif chemokine ligand 11)

Set: 16585964-SuppTable9
Study: PMID:16585964
Link: http://genesigdb.org/genesigdb/signaturedetail.jsp?signatureId=16585964-SuppTable9
